microRNA set: Id2
Species: Mus musculus
Database: miEAA, miRTarBase mature

microRNAs (11):
mmu-miR-181a-5p, mmu-miR-206-3p, mmu-miR-340-5p, mmu-miR-344d-3p, mmu-miR-344e-3p, mmu-miR-362-5p, mmu-miR-410-3p, mmu-miR-466f-3p, mmu-miR-466l-3p, mmu-miR-467f, mmu-miR-669f-3p
